Relations of Homo sapiens INO80D in curated interaction databases, through Pathway Commons

INO80D interacts with ACTL6A (IntAct/BioGRID/HPRD) [PMID 16230350, 17721549]; ACTR5 (IntAct/BioGRID/HPRD) [PMID 16230350, 17721549, 26496610]; ACTR8 (IntAct/BioGRID/HPRD) [PMID 16230350, 17721549, 24981860]; BRD3 (BioGRID) [PMID 31753913]; ESR1 (IntAct/BioGRID) [PMID 31527615]; ESR2 (BioGRID) [PMID 29509190]; H4C1 (BioGRID) [PMID 30804502]; H4C11 (BioGRID) [PMID 30804502]; H4C12 (BioGRID) [PMID 30804502]; H4C13 (BioGRID) [PMID 30804502]; H4C14 (BioGRID) [PMID 30804502]; H4C15 (BioGRID) [PMID 30804502]; H4C16 (BioGRID) [PMID 30804502]; H4C2 (BioGRID) [PMID 30804502]; H4C3 (BioGRID) [PMID 30804502]; H4C4 (BioGRID) [PMID 30804502]; H4C5 (BioGRID) [PMID 30804502]; H4C6 (BioGRID) [PMID 30804502]; H4C8 (BioGRID) [PMID 30804502]; H4C9 (BioGRID) [PMID 30804502]; INO80 (IntAct/BioGRID) [PMID 16230350, 17721549, 21303910, 24981860, 33961781]; INO80B (IntAct/BioGRID/HPRD) [PMID 16230350, 17721549]; INO80C (IntAct/BioGRID/HPRD) [PMID 16230350, 17721549, 33961781]; INO80E (IntAct/BioGRID/HPRD) [PMID 16230350, 17721549, 18922472, 21303910, 24981860, 33961781]; MCRS1 (IntAct/BioGRID/HPRD) [PMID 16230350, 17721549, 24981860].
INO80D interacts with NFRKB (IntAct/BioGRID/HPRD) [PMID 16230350, 17721549, 24981860]; RAMP2 (HPRD) [PMID 16230350]; RUVBL1 (IntAct/BioGRID/HPRD) [PMID 16230350, 17721549, 28514442, 33961781]; RUVBL2 (IntAct/BioGRID/HPRD) [PMID 16230350, 17721549, 28514442, 33961781]; TFPT (IntAct/BioGRID) [PMID 16230350, 17721549, 24981860, 33961781]; TLE3 (BioGRID) [PMID 37689310]; TROAP (HPRD) [PMID 16230350]; UCHL5 (IntAct/BioGRID) [PMID 17721549, 18922472, 24981860, 28514442]; VIRMA (BioGRID) [PMID 29507755]; YTHDC1 (BioGRID) [PMID 34048709]; YY1 (IntAct/BioGRID) [PMID 17721549, 24981860, 27705803, 35140242].
INO80D is in a complex with ACTL6A (IntAct/CORUM) [PMID 14681455, 16230350, 20971067, 21303910, 23979016, 24792115 and 5 more]; ACTR5 (IntAct/CORUM) [PMID 14681455, 16230350, 20971067, 21303910, 23979016, 24792115 and 5 more]; ACTR8 (IntAct/CORUM) [PMID 14681455, 16230350, 20971067, 21303910, 23979016, 24792115 and 5 more]; INO80 (IntAct/CORUM) [PMID 14681455, 16230350, 20971067, 21303910, 23979016, 24792115 and 5 more]; INO80B (IntAct/CORUM) [PMID 14681455, 16230350, 20971067, 21303910, 23979016, 24792115 and 5 more]; INO80C (IntAct/CORUM) [PMID 14681455, 16230350, 20971067, 21303910, 23979016, 24792115 and 5 more]; INO80E (IntAct/CORUM) [PMID 14681455, 16230350, 20971067, 21303910, 23979016, 24792115 and 5 more]; MCRS1 (IntAct/CORUM) [PMID 14681455, 16230350, 20971067, 21303910, 23979016, 24792115 and 5 more]; NFRKB (IntAct/CORUM) [PMID 14681455, 16230350, 20971067, 21303910, 23979016, 24792115 and 5 more]; RUVBL1 (IntAct/CORUM) [PMID 14681455, 16230350, 20971067, 21303910, 23979016, 24792115 and 5 more]; RUVBL2 (IntAct/CORUM) [PMID 14681455, 16230350, 20971067, 21303910, 23979016, 24792115 and 5 more]; TCF3 (CORUM) [PMID 16230350]; TFPT (IntAct) [PMID 14681455, 20971067, 21303910, 23979016, 24792115, 25016522 and 4 more]; UCHL5 (IntAct) [PMID 14681455, 20971067, 21303910, 23979016, 24792115, 25016522 and 4 more]; YY1 (IntAct) [PMID 14681455, 20971067, 21303910, 23979016, 24792115, 25016522 and 4 more].